Organism: Homo sapiens
Source: ChEA3 tissue library, lung
Content: genes co-expressed with the factor in samples of this tissue

Co-expressed genes (300):
ZNF521, TTBK2, RBFOX2, RP11-758N13.3, RP3-393P12.1, RPS24P6, NCKAP5L, KCTD9P4, LRCH2, ARHGEF40, HIPK2, RP5-1068B5.1, OR7E39P, RP11-416L21.1, PXDN, OR7E43P, SH3PXD2A, WDFY3, RPS24P8, BTBD18, SMAD4, MCC, MAGED1, CLDN22, FBXL7,
PCDHGB7, PFKFB1, ADGRA2, SOX5, PLAGL1, RP11-244F12.1, AFF4, RP11-274B21.2, DNAAF9, RP11-958N24.1, PIAS1, ARHGEF17, OSR1, PTPRG, DCHS1, CCDC50, LRP1, SLC7A13, ZC3H11A, CNTN3, MRAS, SLC35E2B, CC2D1A, PDZRN3, HS6ST1,
DAPL1, ZNF532, DDR2, COL16A1, SCN9A, SNX18, KIF1B, PKD1, CTIF, PGBD1, ADD1, RPL12P17, LNPK, FBN1, TBX5, SEC24D, RUFY3, DIP2C, GPR161, KIF13A, FARP1, TLCD5, ADAMTS7, TMEM131, WDR26,
STOX2, TP53BP1, LDHBP1, ZSWIM6, RP11-1212A22.1, LAMA4, SEPTIN8, CACNG3, MARK4, PARVA, CRYBG3, TNFRSF19, TP53INP2, PRSS12, EVC, PRMT8, SH3RF3, AMOTL1, ABL1, KCNH6, ROR2, EMILIN1, EPM2AIP1, MGAT5, CCDC8,
SHC3, PCDHGA9, MAGED4B, ZHX3, EPHA10, COL4A5, TANC1, USP46, COL5A1, EPG5, DOCK1, CUL7, EIF2AK4, MAP4K4, ZFYVE9, TNKS, MRC2, NID2, PTPRS, KCTD9P2, RP11-234N17.1, MTCL2, ZNF608, ZMYM4, MPDZ,
ZFTA, TTC3, DVL3, NYNRIN, ADAMTS2, EFEMP2, ZBTB47, PLXNA1, ASB1, PCDH18, SNX33, TMTC1, GPSM1, CAPNS2, SLC2A10, ZCCHC24, WLS, IGF2R, PDGFRA, ZMIZ1, TBX2, TCAF1, RPL12P10, TSHZ3, NES,
RHBDF1, ZC3H7B, LAMB1, SALL1, BACE1, NUP58, MXRA8, SEPTIN11, SH3PXD2B, SKP1P1, EP300, ELL2, PSD3, CDH13, COL4A1, FRY, MEX3C, ARL5B, LAMC1, C5orf24, FAT1, SDK1, KDM5B, PLEKHM2, EFS,
NOTCH2, SIK2, SLC4A4, CEP170, SNX19, PLPPR4, TSC1, RP13-383K5.4, SLC12A4, LAMB2, ATP2B4, ZNF618, COL4A2, RAB3B, ZYG11B, TSLIG2, CDK14, PHF2, WNT5A, KIDINS220, SLC9B1, LDB1, MAP1A, MIB1, SCARB2,
CCDC149, THBS1, CHSY1, UNC5B, ROBO1, SNAI2, C14orf132, SCARF2, IQCN, PI4KA, DENND5A, ZNF548, COL6A3, AKAP11, PCDHGB3, FBLIM1, EVI5, DRP2, MYLK, POFUT2, FKBP10, TCF4, ASAP3, STK11, TBC1D9,
KIAA0232, SEMA5A, BTBD7, GLI3, ATP7B, GTF2IP4, FAM114A1, ZCCHC14, PLXNA3, NID1, CLASP1, SCUBE3, TBC1D16, DENND2A, DYRK1A, ARHGEF11, RERE, PARD3B, SEC31A, PTPRK, DACT1, COL6A2, GASK1B, SERPINH1, COL12A1,
CLMP, FN1, TRAK1, MTMR3, TPST1, SCN3B, PCDHGB4, HDLBP, SVIL, PRICKLE2, EXPH5, BACH1, MAPK8IP3, MAML2, RRBP1, CTTNBP2, CLIC4, ANKRD50, CDKL5, ANO4, COL13A1, FOXO3, STAT2, PAMR1, NDST1,
PDCD7, RIC1, MASP2, HECTD4, TUSC3, DLG4, FRMPD4, STKLD1, MMP14, NOTCH1, FKBP9, APC, TMEM35A, PTAR1, LIN7A, NDN, TCF21, MAP4, EXTL3, ALDH1L2, PHLDB1, ZMAT3, CSPG4, SEPTIN9, RPS6KA2

Transcription factor: ZNF516 (zinc finger protein 516)
